Organism: Mus musculus
Source: Mouse Genome Informatics, Mammalian Phenotype annotations of single-gene genotypes

Genes whose perturbation gives this phenotype (3):
- Hbegf (heparin-binding EGF-like growth factor): Hbegf<tm1.1Mek>/Hbegf<tm1.1Mek> PMID:12621152
- Ptpn11 (protein tyrosine phosphatase, non-receptor type 11): Ptpn11<tm1Bgn>/Ptpn11<+> PMID:15273746
- Idua (iduronidase, alpha-L): Idua<tm1Efn>/Idua<tm1Efn> PMID:15979918

Further genes annotated to more specific terms (1):
Smad6

Phenotype: enlarged mitral valve
an increase in the total area occupied by the mitral valve
Identifier: MP:0010618
Synonyms: enlarged bicuspid valve; enlarged left atrioventricular valve; enlarged left AV valve; increased bicuspid valve size; increased left atrioventricular valve size; increased left AV valve size
Parent terms: is a abnormal mitral valve morphology; is a enlarged atrioventricular valve
Child terms with annotated genes: mitral valve hyperplasia (1)
